# negative regulation of establishment of endothelial barrier

Organism: Homo sapiens
Source: Gene Ontology annotations
Aspect: biological process
Evidence codes: IDA direct assay; IMP mutant phenotype

Any process that stops, prevents or reduces the frequency, rate or extent of establishment of endothelial barrier.

Genes annotated directly (3):
- RHOB (ras homolog family member B): involved in, IDA PMID:29358211
- S1PR3 (sphingosine-1-phosphate receptor 3): involved in, IMP (occurs in endothelial cell; occurs in endothelial cell) PMID:24851274
- VEGFA (vascular endothelial growth factor A): involved in, IDA (occurs in microvascular endothelial cell) PMID:20048167

Identifier: GO:1903141
Synonyms: down regulation of establishment of endothelial barrier; down-regulation of establishment of endothelial barrier; downregulation of establishment of endothelial barrier
Parent terms: is a negative regulation of endothelial cell development; is a regulation of establishment of endothelial barrier
Regulates: negatively regulates establishment of endothelial barrier
